Organism: Homo sapiens
Source: Harmonizome dataset GeneRIF Biological Term Annotations
Set type: biological term
Association: gene-biological term associations from literature-supported statements describing functions of genes
Measurement: association by literature curation

Genes (24):
- ABI1 (abl interactor 1)
- BLOC1S6 (biogenesis of lysosomal organelles complex 1 subunit 6)
- CBX1 (chromobox 1)
- DTNBP1 (dystrobrevin binding protein 1)
- DYNLL1 (dynein light chain LC8-type 1)
- EGFR (epidermal growth factor receptor)
- FOXM1 (forkhead box M1)
- FTSJ3 (FtsJ RNA 2'-O-methyltransferase 3)
- GCH1 (GTP cyclohydrolase 1)
- GLP1R (glucagon like peptide 1 receptor)
- HDGF (heparin binding growth factor)
- MECP2 (methyl-CpG binding protein 2)
- MIR198 (microRNA 198)
- MTOR (mechanistic target of rapamycin kinase)
- MYB (MYB proto-oncogene, transcription factor)
- PPP1CA (protein phosphatase 1 catalytic subunit alpha)
- PPP1CB (protein phosphatase 1 catalytic subunit beta)
- PRNP (prion protein (Kanno blood group))
- PSEN2 (presenilin 2)
- PTPRN (protein tyrosine phosphatase receptor type N)
- SMYD2 (SET and MYND domain containing 2)
- STAT3 (signal transducer and activator of transcription 3)
- TAFAZZIN (tafazzin, phospholipid-lysophospholipid transacylase)
- VASP (vasodilator stimulated phosphoprotein)

Set: interactome
